Cleavage factor Im complex subunits
Homo sapiens, HGNC gene groups

References: PMID:9659921, PMID:20695905, PMID:21881408.

Identifier: HGNC group 2101

Members (3):
- NUDT21 (nudix hydrolase 21)
- CPSF7 (cleavage and polyadenylation specific factor 7)
- CPSF6 (cleavage and polyadenylation specific factor 6)
